Organism: Xenopus tropicalis
Source: Alliance of Genome Resources disease annotations
Evidence codes: IEA electronic annotation

Associated genes (1):
- ace (angiotensin I converting enzyme): implicated via orthology, IEA based on Ace (Rno)

Disease: ocular hypotension
Abnormally low intraocular pressure often related to chronic inflammation (uveitis).
Identifier: DOID:790
Synonyms: hypotony of eye; ocular hypotony
Parent terms: is a eye disease
